Organism: Drosophila melanogaster
Source: Alliance of Genome Resources curated wild-type expression

Genes expressed here (9):
- Dg (Dystroglycan): (embryonic stage 14, immunohistochemistry) PMID:18820475
- Akap200 (A kinase anchor protein 200): (P-stage, in situ reporter) PMID:31063730
- kermit (kermit): (adult stage, immunohistochemistry) PMID:21029723
- CG10527 (uncharacterized protein): (larval stage, immunohistochemistry) PMID:20833126
- mir-8 (mir-8 stem loop): (larval stage, in situ reporter) PMID:24139822
- gcm (glial cells missing): (embryonic stage 12, in situ reporter) PMID:10603342; (embryonic stage 14, in situ reporter) PMID:10603342; 5 more
- per (period): (larval stage, in situ reporter) PMID:10842219; (adult stage, immunohistochemistry) PMID:10842219
- tou (toutatis): (third instar larval stage, in situ reporter)
- tim (timeless): (adult stage, immunohistochemistry) PMID:10842219; (adult stage, in situ reporter) PMID:10842219

Further genes annotated to more specific terms (51):
sli, gb, MFS14, dimm, Dmtn, Jhbp1, Oda, wrapper, CG3036, Dr, hry, sws, Tsp42Ed, spi, Prosap, bi, eg, naz, ITP, CG8036, Ntan1, nrv1, fabp, Gp150, Eaat1,
loco, myo, Inx2, Ilk, NimC4, Gli, wech, alphaSnap, apt, Nagk, moody, ftz, Vha55, drpr, vkg, repo, nrv2, eEF1alpha1, bnb, CG11902, zyd, Nep4, Ncc69, nebu, CtsL1,
Dh31-R

Structure: cell body glial cell
Glial cell with a nucleus among the neuronal cell bodies in the cell body rind. It is irregularly shaped, with processes that enclose the neuronal cell bodies.
Identifier: FBbt:00001297
Synonyms: CBG; cell body-associated glial cell; cortex associated CNS glial cell; cortex glial cell
Parent terms: is a CNS glial cell; part of cell body rind of the central nervous system
Child terms with annotated genes: embryonic/larval cell body glial cell (30); adult cell body glial cell (27); optic-lobe-associated cortex glial cell (4)
